Organism: Gallus gallus
Source: Gene Ontology annotations
Aspect: biological process
Evidence codes: IBA biological aspect of ancestor

Genes annotated directly (1):
- CHST1 (carbohydrate sulfotransferase 1): involved in, IBA

Further genes annotated to more specific terms (4):
B3GNT7 B4GALT4 CHST6 GLB1

GO term: keratan sulfate proteoglycan metabolic process
The chemical reactions and pathways involving keratan sulfate proteoglycans, which consist of a core protein linked to a keratan sulfate glycosaminoglycan. The keratan sulfate chain is composed of the repeating disaccharide unit beta-(1,4)-N-acetyl-D-glucosamine-beta-(1,3)-galactose, both of which can be sulfated.
Identifier: GO:0042339
Synonyms: keratan sulfate metabolism; keratan sulphate metabolic process; keratan sulphate metabolism
Parent terms: is a proteoglycan metabolic process
Child terms with annotated genes: keratan sulfate proteoglycan biosynthetic process (4); keratan sulfate proteoglycan catabolic process (1)
